Transcription factor: DDX5 (DEAD-box helicase 5)
Species: Homo sapiens
Database: TransmiR v3, literature

Activated microRNAs (2):
- hsa-mir-182: PMID 22086602
- hsa-mir-21: feedback loop; PMID 22086602
